Organism: Homo sapiens
Source: miEAA, miRTarBase mature

microRNAs (21):
- hsa-miR-3616-5p
- hsa-miR-4482-3p
- hsa-let-7a-5p
- hsa-miR-155-5p
- hsa-miR-1202
- hsa-miR-30c-5p
- hsa-miR-3972
- hsa-miR-4795-5p
- hsa-miR-30b-5p
- hsa-miR-126-5p
- hsa-miR-4471
- hsa-miR-30a-5p
- hsa-miR-4755-3p
- hsa-miR-6783-5p
- hsa-miR-573
- hsa-miR-8059
- hsa-miR-5006-5p
- hsa-miR-30d-5p
- hsa-miR-137-3p
- hsa-miR-30e-5p
- hsa-miR-4795-3p

microRNA set: BTBD1
